Gene list: Proteins Involved in Breast Cancer Related to NOTCH Signaling Pathway
Species: Homo sapiens
Database: Enrichr library Elsevier Pathway Collection
Set type: genes taking part in a curated pathway
Resource: http://www.transgene.ru/disease-pathways/

Genes (31):
ADAM17 CCNB1 CCND1 CDH1 CDK2 CDK4 CTNNB1 CTSB EGFR EP300 FBXW7 FOS JAG1 JAG2 JUN MMP2 MMP3 MMP7 MMP9 MYC NFKBIA NOTCH1 NOTCH2 NOTCH4 PRKCA
SGK1 SMAD2 SMAD3 SMAD4 SP1 VEGFA
